Organism: Gallus gallus
Source: miRDB v6.0
Method: targets predicted by MirTarget, scored from 50 to 100; a score above 80 is most likely real

Predicted targets, score 80 to 90 (23):
- ADAMTSL2L (ADAMTS like 2-like)
- ADCY7 (adenylate cyclase 7)
- ATXN7L1 (ataxin 7 like 1)
- FBXO30 (F-box protein 30)
- GEMIN4 (gem nuclear organelle associated protein 4)
- H1-0 (H1.0 H5 linker histone)
- H2AC33 (H2A clustered histone 33)
- H2BC34 (H2B clustered histone 34)
- LOC101749641 (uncharacterized LOC101749641)
- LRTM2 (leucine rich repeats and transmembrane domains 2)
- MFSD14A (major facilitator superfamily domain containing 14A)
- NLGN1 (neuroligin 1)
- NWD2 (NACHT and WD repeat domain containing 2)
- PPARA (peroxisome proliferator activated receptor alpha)
- PPP4R3B (protein phosphatase 4 regulatory subunit 3B)
- RIPK4 (receptor interacting serine/threonine kinase 4)
- SEC23A (Sec23 homolog A, coat complex II component)
- SORD (sorbitol dehydrogenase)
- SPATA1 (spermatogenesis associated 1)
- SUPT3H (SPT3 homolog, SAGA and STAGA complex)
- TCF12 (transcription factor 12)
- VPS18 (VPS18 core subunit of CORVET and HOPS complexes)
- XKR6 (XK related 6)

Predicted targets, score 90 to 100 (11):
- AGO3 (argonaute 3, RISC catalytic component)
- AQP9 (aquaporin 9)
- ATP13A3 (ATPase 13A3)
- CNKSR2 (connector enhancer of kinase suppressor of Ras 2)
- FAM120C (family with sequence similarity 120C)
- MED13L (mediator complex subunit 13L)
- PPP2R2D (protein phosphatase 2 regulatory subunit Bdelta)
- PPP3CB (protein phosphatase 3 catalytic subunit beta)
- STRBP (spermatid perinuclear RNA binding protein)
- USP6 (ubiquitin specific peptidase 6)
- USP7 (ubiquitin specific peptidase 7)

Transcript models since retired from RefSeq, score 80 or more (40):
XM_015277185, XM_015295993, XM_015290875, XM_015282541, XM_015290873, XM_004937941, XM_015285681, XM_015285139, XM_015284294, XM_015290871, XM_015285140, XM_015279419, XM_015291656, XM_015282543, XM_015285679, XM_015275780, XM_004943219, XM_004935581, XM_015290870, XM_015286890, XM_015284303, XM_015291652, XM_004943327, XM_015291594, XM_015285137,
XM_015288989, XM_015289942, XM_015285138, XM_015290872, XM_015284293, XM_015283457, XM_015278894, XM_015291658, XM_015291654, XM_015291659, XM_015278767, XM_015285680, XM_015279420, XM_015291653, XM_015283456

microRNA: gga-miR-458a-3p
